Podocyte precursor cell, Embryo
Homo sapiens, CellMarker 2.0

Papers: Mapping the human kidney using single-cell genomics. Nature reviews. Nephrology 2022 (PMID 35301441)
Tissue: Embryo
Condition: normal

Marker genes (1):
- OLFM3 (olfactomedin 3): review (PMID 35301441)
